# coenzyme Q10 deficiency disease

Organism: Mus musculus
Source: Rat Genome Database disease ontology annotations
Evidence codes: IAGP association of genotype and phenotype; ISO sequence orthology

A mitochondrial metabolism disease that is characterized by a deficiency of CoQ10 resulting from reduced biosynthesis.

Genes annotated directly (4):
- Pdss2 (prenyl (solanesyl) diphosphate synthase, subunit 2): IAGP from MouseDO
- Coq9 (coenzyme Q9): IAGP from MouseDO
- Aptx (aprataxin): ISO from ClinVar PMID:24033266
- Coq2 (coenzyme Q2 4-hydroxybenzoate polyprenyltransferase): ISO from ClinVar PMID:16400613

Further genes annotated to more specific terms (8):
- Coq5 (coenzyme Q5 methyltransferase)
- Ppargc1a (peroxisome proliferative activated receptor, gamma, coactivator 1 alpha)
- Coq4 (coenzyme Q4)
- Pdss1 (prenyl (solanesyl) diphosphate synthase, subunit 1)
- Tsc2 (TSC complex subunit 2)
- Coq7 (demethyl-Q 7)
- Coq8a (coenzyme Q8A)
- Coq6 (coenzyme Q6 monooxygenase)

Identifier: DOID:0050730
Synonyms: coenzyme Q deficiency; CoQ Deficiency; primary coenzyme Q10 deficiency; primary CoQ10 deficiency; ubiquinone deficiency
Parent terms: is a mitochondrial metabolism disease; is a Ataxia; is a Muscle Weakness
Child terms with annotated genes: primary coenzyme Q10 deficiency 1 (4); primary coenzyme Q10 deficiency 2 (1); primary coenzyme Q10 deficiency 3 (1); primary coenzyme Q10 deficiency 4 (1); primary coenzyme Q10 deficiency 5 (1); primary coenzyme Q10 deficiency 6 (1); primary coenzyme Q10 deficiency 7 (2); primary coenzyme Q10 deficiency 8 (1); primary coenzyme Q10 deficiency 9 (1)
